KRT35 (Homo sapiens): relations recorded in curated interaction databases

KRT35 interacts with ABI3 (IntAct/BioGRID) [PMID 32296183]; AIRIM (IntAct/BioGRID) [PMID 32296183]; ATG9A (IntAct/BioGRID) [PMID 32296183]; BCAS2 (IntAct/BioGRID) [PMID 32296183]; C21orf58 (BioGRID) [PMID 32296183]; CCDC120 (IntAct/BioGRID) [PMID 32296183]; CCDC185 (IntAct/BioGRID) [PMID 32296183]; CCDC196 (IntAct/BioGRID) [PMID 32296183]; CCHCR1 (IntAct/BioGRID) [PMID 32296183]; CD33 (IntAct/BioGRID) [PMID 32296183]; CDC25B (IntAct/BioGRID) [PMID 17353931]; CTSZ (IntAct/BioGRID) [PMID 32296183]; DDX24 (BioGRID) [PMID 35864588]; DLG3 (IntAct/BioGRID) [PMID 17353931]; DMRT3 (IntAct/BioGRID) [PMID 32296183]; DTNB (IntAct/BioGRID) [PMID 32296183]; EFCAB3 (IntAct/BioGRID) [PMID 32296183]; ENKD1 (IntAct/BioGRID) [PMID 32296183]; EPS15 (BioGRID) [PMID 19380743]; ESR1 (IntAct) [PMID 25604459]; EXOSC5 (IntAct/BioGRID) [PMID 32296183]; FAM221B (IntAct/BioGRID) [PMID 32296183]; FGF6 (BioGRID) [PMID 33961781]; FGFRL1 (BioGRID) [PMID 33961781]; FRS3 (IntAct/BioGRID) [PMID 32296183].
KRT35 interacts with GABARAPL2 (IntAct) [PMID 20562859]; GRB2 (BioGRID) [PMID 19380743]; HAPLN2 (IntAct/BioGRID) [PMID 32296183]; HCK (IntAct/BioGRID) [PMID 32296183]; HDAC4 (IntAct/BioGRID) [PMID 32296183]; HEXIM1 (BioGRID) [PMID 29845934]; HGS (IntAct/BioGRID) [PMID 32296183]; HOXA1 (IntAct/BioGRID) [PMID 32296183]; HOXC8 (IntAct/BioGRID) [PMID 32296183]; ITIH2 (BioGRID) [PMID 33961781]; KCTD9 (IntAct/BioGRID) [PMID 32296183]; KDM1A (IntAct/BioGRID) [PMID 32296183]; KIFC3 (IntAct/BioGRID) [PMID 32296183]; KLHL38 (IntAct/BioGRID) [PMID 32296183]; KRT1 (IntAct/BioGRID) [PMID 32296183]; KRT2 (IntAct/BioGRID) [PMID 32296183]; KRT3 (IntAct/BioGRID) [PMID 32296183]; KRT4 (IntAct/BioGRID) [PMID 32296183]; KRT5 (IntAct/BioGRID) [PMID 32296183]; KRT6A (IntAct/BioGRID) [PMID 32296183]; KRT6B (IntAct/BioGRID) [PMID 32296183]; KRT6C (IntAct/BioGRID) [PMID 32296183]; KRT71 (IntAct/BioGRID) [PMID 32296183]; KRT72 (IntAct/BioGRID) [PMID 32296183]; KRT74 (IntAct/BioGRID) [PMID 32296183].
KRT35 interacts with KRT75 (IntAct/BioGRID) [PMID 32296183]; KRT77 (IntAct/BioGRID) [PMID 32296183]; KRT78 (IntAct/BioGRID) [PMID 32296183]; KRT79 (IntAct/BioGRID) [PMID 32296183]; KRT8 (IntAct/BioGRID) [PMID 32296183]; KRT80 (IntAct/BioGRID) [PMID 32296183]; KRT81 (IntAct/BioGRID) [PMID 32296183]; KRT82 (IntAct/BioGRID) [PMID 32296183]; KRT83 (IntAct/BioGRID) [PMID 32296183]; KRT85 (IntAct/BioGRID) [PMID 32296183]; KRT86 (IntAct/BioGRID) [PMID 32296183]; LAMA1 (BioGRID) [PMID 33961781]; LENG1 (IntAct/BioGRID) [PMID 32296183]; LGALS14 (IntAct/BioGRID) [PMID 32296183]; LONRF1 (IntAct/BioGRID) [PMID 32296183]; MAPKBP1 (IntAct/BioGRID) [PMID 32296183]; MCRS1 (IntAct/BioGRID) [PMID 32296183]; MYO15B (BioGRID) [PMID 32296183]; NLRP7 (BioGRID) [PMID 33838681]; OIP5 (IntAct/BioGRID) [PMID 32296183]; OTX1 (IntAct/BioGRID) [PMID 32296183]; PKN1 (IntAct/BioGRID) [PMID 32296183]; POU4F2 (IntAct/BioGRID) [PMID 32296183]; PRPF18 (IntAct/BioGRID) [PMID 32296183]; PRPF31 (IntAct/BioGRID) [PMID 32296183].
KRT35 interacts with PRR35 (IntAct/BioGRID) [PMID 32296183]; RAB24 (IntAct) [PMID 20562859]; RAF1 (BioGRID) [PMID 36244648]; RUNX1T1 (IntAct/BioGRID) [PMID 32296183]; SCNM1 (IntAct/BioGRID) [PMID 32296183]; SDC4 (BioGRID) [PMID 33961781]; SHC3 (IntAct/BioGRID) [PMID 32296183]; SLC43A2 (IntAct/BioGRID) [PMID 32296183]; SMARCE1 (IntAct/BioGRID) [PMID 32296183]; SMYD1 (IntAct/BioGRID) [PMID 32296183]; TAPBPL (IntAct/BioGRID) [PMID 32296183]; TBC1D21 (IntAct/BioGRID) [PMID 32296183]; TBC1D30 (IntAct/BioGRID) [PMID 32296183]; TBC1D7 (IntAct/BioGRID) [PMID 32296183]; TCEANC (IntAct/BioGRID) [PMID 32296183]; TCHP (IntAct/BioGRID) [PMID 32296183]; TEKT4 (IntAct/BioGRID) [PMID 32296183]; TEPSIN (IntAct/BioGRID) [PMID 32296183]; TIMP1 (BioGRID) [PMID 33961781]; TLE5 (IntAct/BioGRID) [PMID 32296183]; TRIM29 (IntAct/BioGRID) [PMID 32296183]; TSG101 (IntAct/BioGRID) [PMID 32296183]; TUBB7P (BioGRID) [PMID 33961781]; TXLNA (IntAct/BioGRID) [PMID 32296183]; TXLNB (IntAct/BioGRID) [PMID 32296183].
KRT35 interacts with UBASH3A (IntAct/BioGRID) [PMID 32296183]; USP15 (BioGRID) [PMID 19615732]; USP2 (IntAct/BioGRID) [PMID 32296183]; VPS9D1 (IntAct/BioGRID) [PMID 32296183]; YWHAG (IntAct) [PMID 17353931]; ZNF417 (IntAct/BioGRID) [PMID 32296183]; ZNF446 (IntAct/BioGRID) [PMID 32296183].